Organism: Danio rerio
Source: Gene Ontology annotations
Aspect: biological process
Evidence codes: IGI genetic interaction; IMP mutant phenotype

Genes annotated directly (4):
- ccbe1 (collagen and calcium binding EGF domains 1): involved in, IMP PMID:19287381
- ccm2 (CCM2 scaffold protein): acts upstream of or within, IGI with ZFIN:ZDB-CRISPR-211004-2, ZFIN:ZDB-CRISPR-211004-3, ZFIN:ZDB-CRISPR-211004-4, ZFIN:ZDB-CRISPR-211004-5 PMID:33301422; IMP PMID:33301422
- ephb4a (eph receptor B4a): acts upstream of or within, IMP PMID:29444212
- isl2a (ISL LIM homeobox 2a): acts upstream of or within, IMP PMID:27126199

GO term: venous blood vessel morphogenesis
The process in which the anatomical structures of venous blood vessels are generated and organized. Veins are blood vessels that transport blood from the body and its organs to the heart.
Identifier: GO:0048845
Synonyms: venous morphogenesis
Parent terms: is a blood vessel morphogenesis; part of venous blood vessel development
